ectodermal cell fate determination
Drosophila melanogaster, Gene Ontology annotations

The cell fate determination process that results in a cell becoming capable of differentiating autonomously into an ectoderm cell regardless of its environment; upon determination, the cell fate cannot be reversed.

Identifier: GO:0001713
Synonyms: ectoderm cell fate determination
Parent terms: is a cell fate determination; part of ectodermal cell fate commitment
Aspect: biological process
Evidence codes: IMP mutant phenotype

Genes annotated directly (2):
- amx (almondex): involved in, IMP PMID:14595834
- spi (spitz): involved in, IMP PMID:7601354
